sgt1
Homo sapiens, Harmonizome dataset GeneRIF Biological Term Annotations

Set type: biological term
Association: gene-biological term associations from literature-supported statements describing functions of genes
Measurement: association by literature curation

Genes (11):
- BTRC (beta-transducin repeat containing E3 ubiquitin protein ligase)
- CHORDC1 (cysteine and histidine rich domain containing 1)
- ITGB1BP2 (integrin subunit beta 1 binding protein 2)
- PPP5C (protein phosphatase 5 catalytic subunit)
- S100A6 (S100 calcium binding protein A6)
- CREB1 (cAMP responsive element binding protein 1)
- PHLPP1 (PH domain and leucine rich repeat protein phosphatase 1)
- CSNK2A1 (casein kinase 2 alpha 1)
- AKT1 (AKT serine/threonine kinase 1)
- SUGT1 (SGT1 assembly cochaperone of MIS12 kinetochore complex)
- PLK1 (polo like kinase 1)
